Disease: macrocytic anemia
Species: Homo sapiens
Database: Alliance of Genome Resources disease annotations
Description: An anemia that is characterized by the production of abnormally large red blood cells and mean corpuscular volume (MCV) (more than 100 fL).
Identifier: DOID:2361
Synonyms: macrocytic anaemia; macrocytic anemias
Parent terms: is a anemia
Child terms with annotated genes: chromosome 5q deletion syndrome (2); overhydrated hereditary stomatocytosis (1); megaloblastic anemia (9)
Evidence codes: IEA electronic annotation

Associated genes (1):
- KIT (KIT proto-oncogene, receptor tyrosine kinase): implicated via orthology, IEA based on Kit (Mmu)

Further genes annotated to more specific terms (12):
RPS14, DHFR, SLC19A3, SLC19A2, AMN, MTHFD1, RHAG, SLC19A1, CBLIF, KLF1, MTRR, TCN2
